tegmentum (part 1 of 2)
Danio rerio, Alliance of Genome Resources curated wild-type expression

Multi-tissue structure that is the ventral part of the midbrain and develops from the basal plate. The tegmentum is bordered rostrally by the synencephalon, dorsal thalamus and posterior tuberculum, ventrally by the hypothalamus, and dorsolaterally by the torus semicircularis; caudally the tegmentum is continuous with the medulla oblongata.

Identifier: ZFA:0000160
Synonyms: mesencephalic tegmentum; midbrain tegmentum
Parent terms: is a anatomical entity; is a multi-tissue structure; part of midbrain; part of brainstem
Child terms with annotated genes: nucleus Edinger-Westphal (5); rostral tegmental nucleus (5); dorsal tegmental nucleus (21); lateral lemniscus nucleus (7); cranial nerve III (3); trochlear motor nucleus (6); nucleus ruber (2); oculomotor nucleus (17); cranial nerve IV (3); interpeduncular nucleus tegmentum (18); superior reticular formation tegmentum (4); tegmental nucleus (61)
Aspect: zebrafish anatomy

Genes expressed here (670):
- aars1: (Pharyngula:Prim-5, RNA in situ) PMID:34872004; (Larval:Day 4, RNA in situ) PMID:34872004; 2 more
- abca1a: (Pharyngula:Prim-15, RNA in situ); (Segmentation:26+ somites, RNA in situ); 3 more
- abca5 (ATP binding cassette subfamily A member 5): (Segmentation:20-25 somites, RNA in situ); (Segmentation:26+ somites, RNA in situ); 3 more
- acer1: (Pharyngula:Prim-25, RNA in situ); (Pharyngula:Prim-5, RNA in situ); 3 more
- acsbg2: (Segmentation:20-25 somites, RNA in situ); (Pharyngula:Prim-5, RNA in situ); 3 more
- adarb1a: (Pharyngula:Prim-15, RNA in situ) PMID:24818983
- adcyap1b: (Segmentation:26+ somites, RNA in situ); (Segmentation:20-25 somites, RNA in situ); 1 more
- adgrv1: (Pharyngula:Prim-25, RNA in situ); (Pharyngula:Prim-15, RNA in situ); 1 more
- adora2aa: (Pharyngula:Prim-25, RNA in situ) PMID:19070682; (Hatching:Long-pec, RNA in situ) PMID:19070682
- ahcyl1: (Hatching:Long-pec, RNA in situ); (Pharyngula:High-pec, RNA in situ); 2 more
- aimp1a: (Larval:Protruding-mouth, RNA in situ) PMID:34872004; (Hatching:Long-pec, RNA in situ) PMID:34872004; 2 more
- aimp2: (Larval:Protruding-mouth, RNA in situ) PMID:34872004; (Pharyngula:Prim-5, RNA in situ) PMID:34872004; 2 more
- ak4 (adenylate kinase 4): (Pharyngula:Prim-5, RNA in situ); (Segmentation:20-25 somites, RNA in situ); 1 more
- ak5l (adenylate kinase 5, like): (Pharyngula:High-pec, RNA in situ); (Hatching:Long-pec, RNA in situ); 2 more
- akip1: (Hatching:Long-pec, RNA in situ); (Pharyngula:High-pec, RNA in situ)
- aldocb: (Pharyngula:Prim-5, RNA in situ); (Pharyngula:Prim-15, RNA in situ); 5 more
- amigo1: (Segmentation:20-25 somites, RNA in situ); (Pharyngula:Prim-5, RNA in situ); 1 more
- amotl2a: (Pharyngula:High-pec, RNA in situ); (Hatching:Long-pec, RNA in situ); 2 more
- anos1a: (Pharyngula:Prim-5, RNA in situ); (Segmentation:26+ somites, RNA in situ); 1 more
- anxa13l: (Pharyngula:Prim-5, RNA in situ); (Pharyngula:Prim-15, RNA in situ); 3 more
- apc: (Pharyngula:Prim-25, RNA in situ); (Pharyngula:Prim-15, RNA in situ); 3 more
- appa (amyloid beta precursor protein a): (Pharyngula:Prim-25, RNA in situ) PMID:22275008
- arhgap19: (Hatching:Long-pec, RNA in situ) PMID:41086021
- arhgap29b: (Pharyngula:High-pec, RNA in situ); (Hatching:Long-pec, RNA in situ)
- arhgef2a: (Pharyngula:Prim-15, RNA in situ); (Pharyngula:Prim-25, RNA in situ)
- arl4cb: (Segmentation:20-25 somites, RNA in situ); (Pharyngula:Prim-5, RNA in situ); 1 more
- arl5c: (Segmentation:20-25 somites, RNA in situ); (Segmentation:26+ somites, RNA in situ); 1 more
- arrdc2: (Segmentation:26+ somites, RNA in situ); (Pharyngula:Prim-5, RNA in situ); 1 more
- ascl1a: (Segmentation:26+ somites, RNA in situ); (Pharyngula:Prim-5, RNA in situ) PMID:9007239; 8 more
- ascl1b: (Pharyngula:Prim-5, RNA in situ) PMID:7813774; (Pharyngula:Prim-5, RNA in situ); 3 more
- atp1a2a: (Hatching:Pec-fin, RNA in situ) PMID:23097043
- atp1a3a: (Pharyngula:Prim-5, RNA in situ); (Hatching:Pec-fin, RNA in situ) PMID:23400780; 6 more
- atp1a3al: (Pharyngula:Prim-15, RNA in situ); (Pharyngula:Prim-25, RNA in situ)
- atp1a3b: (Pharyngula:Prim-5, RNA in situ); (Segmentation:26+ somites, RNA in situ); 6 more
- atp1b1b: (Pharyngula:High-pec, RNA in situ); (Hatching:Long-pec, RNA in situ)
- atp1b2a: (Pharyngula:Prim-25, RNA in situ); (Segmentation:26+ somites, RNA in situ); 4 more
- atp1b3a: (Pharyngula:Prim-25, RNA in situ); (Pharyngula:Prim-15, RNA in situ)
- atp1b3b (ATPase Na+/K+ transporting subunit beta 3b): (Pharyngula:Prim-5, RNA in situ); (Larval:Protruding-mouth, RNA in situ); 6 more
- atp2b1a: (Segmentation:26+ somites, RNA in situ); (Hatching:Long-pec, RNA in situ); 5 more
- atp6v0cb: (Hatching:Long-pec, RNA in situ); (Pharyngula:Prim-25, RNA in situ); 1 more
- aurkb: (Pharyngula:Prim-25, RNA in situ) PMID:38850245
- avpr1ab: (Hatching:Long-pec, RNA in situ) PMID:23830982
- bcam: (Pharyngula:High-pec, RNA in situ); (Hatching:Long-pec, RNA in situ)
- bdnf: (Pharyngula:Prim-25, RNA in situ); (Hatching:Long-pec, RNA in situ)
- bgnb (biglycan b): (Pharyngula:High-pec, RNA in situ); (Hatching:Long-pec, RNA in situ)
- bhlhe23: (Segmentation:20-25 somites, RNA in situ); (Segmentation:26+ somites, RNA in situ); 5 more
- bokb: (Pharyngula:Prim-15, RNA in situ); (Pharyngula:Prim-25, RNA in situ); 3 more
- btbd6b: (Pharyngula:Prim-15, RNA in situ); (Pharyngula:Prim-25, RNA in situ); 3 more
- btg1: (Pharyngula:Prim-25, RNA in situ); (Pharyngula:Prim-15, RNA in situ); 3 more
- btg2: (Pharyngula:Prim-25, RNA in situ); (Segmentation:20-25 somites, RNA in situ); 5 more
- ca2: (Segmentation:26+ somites, RNA in situ); (Segmentation:20-25 somites, RNA in situ); 2 more
- cabp7b: (Larval:Protruding-mouth, RNA in situ) PMID:23341937
- cacnb1: (Pharyngula:Prim-25, RNA in situ); (Segmentation:26+ somites, RNA in situ); 5 more
- cacnb4b: (Pharyngula:Prim-15, RNA in situ) PMID:18682574
- cadm1a: (Hatching:Long-pec, RNA in situ) PMID:18095341
- cadm1b: (Hatching:Long-pec, RNA in situ); (Hatching:Long-pec, RNA in situ) PMID:18095341; 1 more
- cadm2a: (Hatching:Long-pec, RNA in situ) PMID:18095341
- cadm2b: (Hatching:Long-pec, RNA in situ) PMID:18095341
- cadm3: (Hatching:Long-pec, RNA in situ) PMID:18095341
- cadm4: (Pharyngula:Prim-15, RNA in situ); (Segmentation:20-25 somites, RNA in situ); 6 more
- calb2a: (Pharyngula:Prim-5, RNA in situ) PMID:28396290; (Pharyngula:High-pec, RNA in situ); 4 more
- calb2b: (Pharyngula:Prim-25, RNA in situ); (Pharyngula:Prim-25, RNA in situ) PMID:28396290; 9 more
- calm1a: (Pharyngula:Prim-25, RNA in situ); (Pharyngula:Prim-5, RNA in situ); 3 more
- calm1b: (Pharyngula:Prim-5, RNA in situ); (Segmentation:20-25 somites, RNA in situ); 3 more
- calm2a: (Segmentation:26+ somites, RNA in situ); (Pharyngula:Prim-5, RNA in situ); 3 more
- camk2d2 (calcium/calmodulin dependent protein kinase II delta 2): (Pharyngula:Prim-5, RNA in situ); (Segmentation:20-25 somites, RNA in situ); 5 more
- camkvb (CaM kinase like vesicle associated b): (Hatching:Long-pec, RNA in situ) PMID:16450396; (Pharyngula:Prim-15, RNA in situ) PMID:16450396; 2 more
- cars1: (Larval:Protruding-mouth, RNA in situ) PMID:34872004; (Hatching:Long-pec, RNA in situ) PMID:34872004; 1 more
- cart2: (Pharyngula:High-pec, RNA in situ); (Segmentation:26+ somites, RNA in situ); 6 more
- cart4: (Hatching:Long-pec, RNA in situ) PMID:22700585; (Larval:Protruding-mouth, RNA in situ) PMID:22700585; 1 more
- casz1 (castor zinc finger 1): (Pharyngula:High-pec, RNA in situ); (Pharyngula:Prim-15, RNA in situ); 2 more
- ccnd1: (Segmentation:20-25 somites, RNA in situ); (Segmentation:26+ somites, RNA in situ); 1 more
- ccnjl: (Pharyngula:Prim-5, RNA in situ); (Segmentation:20-25 somites, RNA in situ); 5 more
- cd99l2: (Pharyngula:Prim-25, RNA in situ); (Pharyngula:Prim-15, RNA in situ)
- cdh1: (Pharyngula:Prim-15, RT-PCR) PMID:16774849
- cdh10a: (Hatching:Long-pec, RNA in situ) PMID:16488669
- cdk5r1b: (Segmentation:20-25 somites, RNA in situ); (Pharyngula:Prim-15, RNA in situ); 3 more
- cdkn1ca: (Pharyngula:Prim-15, RNA in situ); (Pharyngula:Prim-25, RNA in situ); 4 more
- cdnf: (Larval:Days 7-13, RNA in situ) PMID:32631936
- celsr1a: (Pharyngula:Prim-15, RNA in situ) PMID:35213071; (Pharyngula:Prim-5, RNA in situ) PMID:35213071
- celsr1b: (Hatching:Long-pec, RNA in situ) PMID:35213071
- cercam: (Pharyngula:Prim-15, RNA in situ); (Segmentation:26+ somites, RNA in situ); 3 more
- chodl: (Pharyngula:High-pec, RNA in situ); (Segmentation:20-25 somites, RNA in situ); 6 more
- chpt1: (Hatching:Long-pec, RNA in situ); (Pharyngula:High-pec, RNA in situ); 2 more
- chrm2a: (Segmentation:26+ somites, RNA in situ); (Pharyngula:Prim-5, RNA in situ); 5 more
- cited4b: (Pharyngula:Prim-5, RNA in situ); (Segmentation:20-25 somites, RNA in situ); 3 more
- ckbb: (Pharyngula:Prim-5, RNA in situ); (Segmentation:26+ somites, RNA in situ); 1 more
- cldn5a: (Segmentation:20-25 somites, RNA in situ); (Pharyngula:Prim-5, RNA in situ); 1 more
- clmpa: (Pharyngula:Prim-5, RNA in situ) PMID:26420894
- clstn1: (Pharyngula:Prim-15, RNA in situ); (Pharyngula:Prim-25, RNA in situ)
- clybl: (Pharyngula:Prim-25, RNA in situ); (Pharyngula:Prim-15, RNA in situ)
- cnih2: (Segmentation:26+ somites, RNA in situ); (Pharyngula:Prim-15, RNA in situ); 3 more
- cnp: (Pharyngula:Prim-15, RNA in situ); (Pharyngula:Prim-25, RNA in situ)
- cnr1: (Hatching:Long-pec, RNA in situ) PMID:16368195; (Hatching:Long-pec, RNA in situ) PMID:35168237; 5 more
- cntfr: (Pharyngula:Prim-15, RNA in situ); (Pharyngula:Prim-25, RNA in situ)
- coasy: (Pharyngula:Prim-25, RNA in situ) PMID:27892483; (Pharyngula:Prim-5, RNA in situ) PMID:27892483
- coro1b: (Segmentation:20-25 somites, RNA in situ); (Pharyngula:Prim-5, RNA in situ); 1 more
- coxfa4b: (Segmentation:20-25 somites, RNA in situ); (Pharyngula:Prim-5, RNA in situ); 1 more
- crabp1a: (Hatching:Long-pec, RNA in situ) PMID:19166982; (Larval:Protruding-mouth, RNA in situ) PMID:19166982
- crhb: (Larval:Protruding-mouth, RNA in situ) PMID:25478689
- cry2: (Larval:Day 5, RNA in situ) PMID:25601102
- csdc2a: (Pharyngula:Prim-5, RNA in situ); (Pharyngula:Prim-25, RNA in situ); 3 more
- csnk1db: (Hatching:Long-pec, RNA in situ) PMID:18064361
- csnk1e: (Pharyngula:Prim-15, RNA in situ) PMID:18064361; (Hatching:Long-pec, RNA in situ) PMID:18064361
- ctsf: (Pharyngula:Prim-5, RNA in situ); (Segmentation:20-25 somites, RNA in situ); 3 more
- cux2a: (Segmentation:20-25 somites, RNA in situ); (Pharyngula:Prim-5, RNA in situ); 1 more
- cxcl12b: (Hatching:Long-pec, RNA in situ) PMID:15716407
- cyp19a1b: (Adult, immunohistochemistry) PMID:15803511
- cyp7a1: (Pharyngula:Prim-5, RNA in situ); (Segmentation:20-25 somites, RNA in situ); 3 more
- dab1a: (Pharyngula:Prim-15, RNA in situ) PMID:16520940; (Hatching:Long-pec, RNA in situ) PMID:22364494
- dachb: (Hatching:Long-pec, RNA in situ) PMID:11850192
- dachc: (Hatching:Long-pec, RNA in situ) PMID:11850192
- dachd: (Hatching:Long-pec, RNA in situ); (Pharyngula:Prim-15, RNA in situ); 2 more
- dagla (diacylglycerol lipase, alpha): (Hatching:Long-pec, RNA in situ) PMID:18378465
- dapl1b.1 (death associated protein like 1b, tendem duplicate 1): (Segmentation:20-25 somites, RNA in situ); (Segmentation:26+ somites, RNA in situ); 1 more
- dars1 (aspartyl-tRNA synthetase 1): (Hatching:Long-pec, RNA in situ) PMID:34872004; (Larval:Day 4, RNA in situ) PMID:34872004; 2 more
- daw1: (Pharyngula:Prim-15, RNA in situ); (Pharyngula:Prim-25, RNA in situ); 5 more
- dbx1a: (Pharyngula:Prim-5, RNA in situ) PMID:15081375; (Pharyngula:Prim-5, RNA in situ) PMID:16452095
- dbx2: (Pharyngula:Prim-15, RNA in situ) PMID:26056227
- dcc: (Pharyngula:Prim-5, RNA in situ) PMID:16028271
- dclk2a: (Pharyngula:High-pec, RNA in situ); (Hatching:Long-pec, RNA in situ)
- ddb2: (Pharyngula:Prim-15, RNA in situ); (Pharyngula:Prim-25, RNA in situ)
- dhdh.1: (Pharyngula:High-pec, RNA in situ); (Pharyngula:Prim-15, RNA in situ); 5 more
- dla: (Pharyngula:Prim-25, RNA in situ); (Segmentation:26+ somites, RNA in situ); 3 more
- dlb (deltaB): (Segmentation:26+ somites, RNA in situ); (Pharyngula:Prim-5, RNA in situ); 3 more
- dlg1a: (Larval:Protruding-mouth, RNA in situ) PMID:15660367
- dlg1b: (Larval:Protruding-mouth, RNA in situ) PMID:15660367
- dlg2: (Larval:Protruding-mouth, RNA in situ) PMID:15660367
- dmbx1a: (Larval:Day 4, RNA in situ) PMID:20860823; (Larval:Protruding-mouth, RNA in situ) PMID:20860823
- dmbx1b: (Larval:Day 4, RNA in situ) PMID:20860823
- dmxl2: (Pharyngula:Prim-15, RNA in situ); (Segmentation:26+ somites, RNA in situ); 3 more
- dnaaf4: (Segmentation:26+ somites, RNA in situ); (Pharyngula:High-pec, RNA in situ); 5 more
- dnah9: (Segmentation:20-25 somites, RNA in situ); (Segmentation:26+ somites, RNA in situ); 3 more
- dnai4 (dynein axonemal intermediate chain 4): (Pharyngula:Prim-15, RNA in situ); (Hatching:Long-pec, RNA in situ); 2 more
- dnajc5aa: (Pharyngula:Prim-25, RNA in situ); (Pharyngula:Prim-15, RNA in situ); 2 more
- dnm1a: (Hatching:Long-pec, RNA in situ) PMID:37031448; (Larval:Day 5, RNA in situ) PMID:37031448
- dnmt3bb.1: (Pharyngula:Prim-25, RNA in situ); (Pharyngula:Prim-15, RNA in situ)
- draxina: (Pharyngula:Prim-5, RNA in situ) PMID:22265871
- drc1: (Pharyngula:Prim-25, RNA in situ); (Pharyngula:Prim-15, RNA in situ); 3 more
- drd2a: (Hatching:Long-pec, RNA in situ) PMID:15188433; (Hatching:Long-pec, RNA in situ) PMID:16339273; 2 more
- drd2b: (Hatching:Long-pec, RNA in situ) PMID:15188433; (Pharyngula:Prim-5, RNA in situ) PMID:23285158
- drd2l: (Pharyngula:Prim-5, RNA in situ) PMID:15188433; (Pharyngula:Prim-25, RNA in situ) PMID:15188433
- drd3: (Hatching:Long-pec, RNA in situ) PMID:15188433; (Pharyngula:Prim-5, RNA in situ) PMID:23285158
- drd4-rs: (Hatching:Long-pec, RNA in situ) PMID:16764679; (Pharyngula:Prim-25, RNA in situ) PMID:16764679
- dre-mir-153a: (Larval:Day 5, RNA in situ) PMID:17711588
- drgx: (Pharyngula:Prim-5, RNA in situ) PMID:17045851; (Larval:Day 5, RNA in situ) PMID:17045851; 6 more
- dusp1 (dual specificity phosphatase 1): (Pharyngula:Prim-5, RNA in situ); (Pharyngula:High-pec, RNA in situ); 5 more
- efna2a: (Segmentation:20-25 somites, RNA in situ); (Pharyngula:Prim-25, RNA in situ); 3 more
- ek1: (Pharyngula:High-pec, RNA in situ); (Hatching:Long-pec, RNA in situ); 5 more
- elavl3: (Larval:Protruding-mouth, RNA in situ) PMID:40053833
- elf3: (Larval:Protruding-mouth, RNA in situ) PMID:36383615
- elfn1b (extracellular leucine rich repeat and fibronectin type III domain containing 1b): (Pharyngula:High-pec, RNA in situ); (Hatching:Long-pec, RNA in situ)
- eml2: (Hatching:Long-pec, RNA in situ); (Pharyngula:High-pec, RNA in situ)
- emx2: (Segmentation:26+ somites, RNA in situ); (Pharyngula:Prim-15, RNA in situ); 3 more
- enc3 (ectodermal-neural cortex 3): (Pharyngula:Prim-15, RNA in situ); (Pharyngula:Prim-25, RNA in situ)
- eno1a: (Hatching:Long-pec, RNA in situ); (Pharyngula:Prim-5, RNA in situ); 3 more
- eno2: (Hatching:Long-pec, RNA in situ); (Pharyngula:Prim-5, RNA in situ); 5 more
- epha4a: (Pharyngula:Prim-5, RNA in situ); (Segmentation:20-25 somites, RNA in situ); 5 more
- ephb3a: (Pharyngula:High-pec, RNA in situ); (Hatching:Long-pec, RNA in situ); 2 more
- ephb3b: (Pharyngula:Prim-5, RNA in situ); (Segmentation:26+ somites, RNA in situ); 1 more
- ephb4a: (Pharyngula:Prim-25, RNA in situ); (Pharyngula:Prim-5, RNA in situ); 5 more
- eprs1: (Larval:Day 4, RNA in situ) PMID:34872004; (Larval:Protruding-mouth, RNA in situ) PMID:34872004; 2 more
- eps8a: (Pharyngula:Prim-15, RNA in situ); (Pharyngula:Prim-25, RNA in situ)
- esrrb: (Pharyngula:Prim-15, RNA in situ); (Segmentation:26+ somites, RNA in situ); 4 more
- esrrga: (Pharyngula:High-pec, RNA in situ); (Larval:Protruding-mouth, RNA in situ); 8 more
- etv5b (ETS variant transcription factor 5b): (Pharyngula:Prim-25, RNA in situ); (Pharyngula:Prim-15, RNA in situ)
- evx1 (even-skipped homeobox 1): (Segmentation:26+ somites, RNA in situ); (Pharyngula:High-pec, RNA in situ); 8 more
- eya3: (Pharyngula:Prim-5, RNA in situ) PMID:19102749
- fam222aa (family with sequence similarity 222 member Aa): (Segmentation:20-25 somites, RNA in situ); (Pharyngula:Prim-5, RNA in situ); 3 more
- farsa: (Larval:Day 4, RNA in situ) PMID:34872004; (Hatching:Long-pec, RNA in situ) PMID:34872004; 2 more
- fgd4a: (Segmentation:26+ somites, RNA in situ); (Segmentation:20-25 somites, RNA in situ); 1 more
- fgf13a: (Segmentation:26+ somites, RNA in situ); (Pharyngula:Prim-5, RNA in situ); 3 more
- fgf3: (Adult, RNA in situ) PMID:18666124
- fgf8a: (Pharyngula:Prim-5, RNA in situ) PMID:17074092; (Pharyngula:Prim-5, RNA in situ); 3 more
- fgf8b: (Adult, RNA in situ) PMID:18666124
- fgfr1a: (Hatching:Pec-fin, RNA in situ) PMID:23850987; (Hatching:Long-pec, RNA in situ); 7 more
- fgfr1b: (Pharyngula:Prim-5, RNA in situ); (Segmentation:20-25 somites, RNA in situ); 1 more
- fgfr2: (Segmentation:20-25 somites, RNA in situ); (Segmentation:26+ somites, RNA in situ); 3 more
- fgfr3: (Segmentation:26+ somites, RNA in situ); (Pharyngula:Prim-5, RNA in situ); 3 more
- fign (fidgetin): (Pharyngula:Prim-15, RNA in situ); (Pharyngula:High-pec, RNA in situ); 2 more
- fkbp1ab: (Pharyngula:Prim-15, RNA in situ); (Pharyngula:Prim-25, RNA in situ); 5 more
- fkbp1b: (Pharyngula:Prim-25, RNA in situ); (Hatching:Long-pec, RNA in situ); 5 more
- flrt1b (fibronectin leucine rich transmembrane protein 1b): (Pharyngula:Prim-5, RNA in situ); (Segmentation:26+ somites, RNA in situ); 3 more
- fosab: (Pharyngula:High-pec, RNA in situ); (Hatching:Long-pec, RNA in situ); 2 more
- foxb1a: (Pharyngula:Prim-25, RNA in situ) PMID:38850245
- foxb1b: (Pharyngula:Prim-15, RNA in situ); (Segmentation:26+ somites, RNA in situ); 4 more
- foxp2: (Pharyngula:Prim-15, RNA in situ) PMID:34650032; (Pharyngula:Prim-25, RNA in situ) PMID:34650032
- fscn1a: (Pharyngula:Prim-25, RNA in situ); (Pharyngula:Prim-15, RNA in situ); 2 more
- fstl1a: (Pharyngula:Prim-25, RNA in situ) PMID:16890217; (Pharyngula:Prim-5, RNA in situ) PMID:16890217
- fundc1: (Pharyngula:Prim-5, RNA in situ); (Segmentation:26+ somites, RNA in situ); 1 more
- fxyd6: (Pharyngula:Prim-5, RNA in situ); (Segmentation:26+ somites, RNA in situ); 1 more
- fzd7a: (Pharyngula:Prim-25, RNA in situ); (Pharyngula:Prim-15, RNA in situ); 4 more
- fzd7b: (Pharyngula:Prim-5, RNA in situ); (Hatching:Long-pec, RNA in situ) PMID:19595791; 2 more
- fzd8a: (Hatching:Long-pec, RNA in situ) PMID:19595791
- gabra3: (Larval:Day 4, RNA in situ) PMID:29702678; (Pharyngula:Prim-5, RNA in situ) PMID:29702678
- gabra4: (Pharyngula:High-pec, RNA in situ); (Hatching:Long-pec, RNA in situ)
- gad1b: (Segmentation:20-25 somites, RNA in situ); (Pharyngula:Prim-15, RNA in situ); 3 more
- gal (galanin and GMAP prepropeptide): (Hatching:Long-pec, immunohistochemistry) PMID:22522977
- galr2b (galanin receptor 2b): (Larval:Protruding-mouth, RNA in situ) PMID:27315774
- gap43: (Segmentation:26+ somites, RNA in situ); (Segmentation:20-25 somites, RNA in situ); 3 more
- gapdhs: (Pharyngula:Prim-25, RNA in situ); (Segmentation:20-25 somites, RNA in situ); 5 more
- gars1: (Hatching:Long-pec, RNA in situ) PMID:34872004; (Larval:Protruding-mouth, RNA in situ) PMID:34872004; 2 more
- gas6: (Segmentation:26+ somites, RNA in situ); (Pharyngula:Prim-25, RNA in situ); 5 more
- gata2a: (Pharyngula:Prim-5, RNA in situ); (Pharyngula:Prim-25, RNA in situ); 3 more
- gata3: (Segmentation:20-25 somites, RNA in situ); (Pharyngula:Prim-15, RNA in situ); 3 more
- gfap: (Pharyngula:Prim-15, RNA in situ); (Pharyngula:Prim-25, RNA in situ); 3 more
- gfus.3: (Segmentation:20-25 somites, RNA in situ); (Hatching:Long-pec, RNA in situ); 5 more
- glula: (Larval:Protruding-mouth, RNA in situ); (Larval:Day 5, RNA in situ)
- gnrh2: (Hatching:Long-pec, RNA in situ) PMID:26278626; (Larval:Days 14-20, RNA in situ) PMID:17036230; 4 more
- gnrh3: (Adult, immunohistochemistry) PMID:26157069
- gnrhr4: (Hatching:Long-pec, RNA in situ) PMID:16777316
- gpc1a: (Pharyngula:Prim-5, RNA in situ) PMID:24244720
- gpc1b: (Pharyngula:Prim-25, RNA in situ); (Pharyngula:Prim-15, RNA in situ)
- gpc6a: (Pharyngula:Prim-5, RNA in situ) PMID:24244720
- gpia: (Hatching:Long-pec, RNA in situ); (Pharyngula:Prim-25, RNA in situ); 2 more
- gpm6bb: (Pharyngula:Prim-5, RNA in situ) PMID:16289898
- gpr158a: (Pharyngula:Prim-15, RNA in situ); (Segmentation:26+ somites, RNA in situ); 5 more
- greb1: (Pharyngula:Prim-15, RNA in situ); (Pharyngula:Prim-25, RNA in situ); 3 more
- gria1a: (Hatching:Long-pec, RNA in situ) PMID:18224707; (Larval:Protruding-mouth, RNA in situ) PMID:18224707
- gria1b: (Hatching:Long-pec, RNA in situ) PMID:18224707; (Larval:Protruding-mouth, RNA in situ) PMID:18224707
- gria2a: (Larval:Protruding-mouth, RNA in situ) PMID:18224707; (Hatching:Long-pec, RNA in situ) PMID:18224707
- gria2b: (Hatching:Long-pec, RNA in situ) PMID:18224707; (Larval:Protruding-mouth, RNA in situ) PMID:18224707
- gria3a (glutamate ionotropic receptor AMPA type subunit 3a): (Hatching:Long-pec, RNA in situ) PMID:18224707; (Larval:Protruding-mouth, RNA in situ) PMID:18224707
- gria3b: (Hatching:Long-pec, RNA in situ) PMID:18224707; (Larval:Protruding-mouth, RNA in situ) PMID:18224707
- gria4a: (Hatching:Long-pec, RNA in situ) PMID:18224707; (Larval:Protruding-mouth, RNA in situ) PMID:18224707
- gria4b (glutamate ionotropic receptor AMPA type subunit 4b): (Pharyngula:High-pec, RNA in situ); (Larval:Protruding-mouth, RNA in situ) PMID:18224707; 2 more
- grm2a: (Larval:Protruding-mouth, RNA in situ) PMID:23047810; (Larval:Day 5, RNA in situ) PMID:23047810
- grm2b: (Larval:Protruding-mouth, RNA in situ) PMID:23047810; (Larval:Day 5, RNA in situ) PMID:23047810
- grm4: (Larval:Day 5, RNA in situ) PMID:23047810; (Larval:Protruding-mouth, RNA in situ) PMID:23047810
- grm5b: (Larval:Protruding-mouth, RNA in situ) PMID:23047810
- grm6a: (Larval:Day 5, RNA in situ) PMID:23047810
- grm7p: (Larval:Day 5, RNA in situ) PMID:23047810
- grm8a: (Larval:Protruding-mouth, RNA in situ) PMID:35769333; (Pharyngula:Prim-25, RNA in situ) PMID:35769333; 4 more
- grm8b: (Adult, RNA in situ) PMID:35769333; (Pharyngula:Prim-15, RNA in situ) PMID:35769333; 5 more
- gsna: (Segmentation:20-25 somites, RNA in situ); (Pharyngula:Prim-15, RNA in situ); 3 more
- hadhaa: (Pharyngula:Prim-5, RNA in situ); (Segmentation:26+ somites, RNA in situ); 1 more
- helt: (Hatching:Long-pec, RNA in situ) PMID:21452233; (Pharyngula:Prim-15, immunohistochemistry) PMID:21452233; 1 more
- her4.2: (Larval:Protruding-mouth, RNA in situ) PMID:21688347; (Segmentation:20-25 somites, RNA in situ); 4 more
- her4.5: (Pharyngula:Prim-15, RNA in situ); (Pharyngula:Prim-25, RNA in situ); 3 more
- hes3 (hes family bHLH transcription factor 3): (Pharyngula:High-pec, RNA in situ); (Pharyngula:Prim-25, RNA in situ); 3 more
- hk1 (hexokinase 1): (Segmentation:26+ somites, RNA in situ); (Segmentation:20-25 somites, RNA in situ); 3 more
- homer1b: (Pharyngula:Prim-5, RNA in situ); (Pharyngula:Prim-15, RNA in situ); 3 more
- homeza: (Pharyngula:Prim-15, RNA in situ); (Pharyngula:Prim-25, RNA in situ)
- hoxa1a: (Pharyngula:Prim-5, RNA in situ); (Pharyngula:High-pec, RNA in situ); 5 more
- hoxc1a: (Segmentation:20-25 somites, RNA in situ); (Pharyngula:Prim-25, RNA in situ); 3 more
- hrasa: (Pharyngula:Prim-25, RNA in situ); (Pharyngula:Prim-15, RNA in situ); 3 more
- hs6st1a: (Pharyngula:Prim-15, RNA in situ) PMID:16009360
- htr1d: (Larval:Protruding-mouth, RNA in situ) PMID:18839395
- htr2cl1: (Hatching:Long-pec, RNA in situ) PMID:22521866
- iars1: (Pharyngula:Prim-5, RNA in situ) PMID:34872004; (Larval:Protruding-mouth, RNA in situ) PMID:34872004; 2 more
- id1: (Hatching:Long-pec, RNA in situ); (Larval:Protruding-mouth, RNA in situ)
- id2a: (Pharyngula:High-pec, RNA in situ); (Hatching:Long-pec, RNA in situ); 1 more
- id4: (Pharyngula:High-pec, RNA in situ); (Pharyngula:Prim-15, RNA in situ); 2 more
- ift122: (Pharyngula:Prim-25, RNA in situ); (Pharyngula:Prim-15, RNA in situ)
- igdcc4: (Pharyngula:High-pec, RNA in situ); (Hatching:Long-pec, RNA in situ)
- igsf21b: (Hatching:Pec-fin, immunohistochemistry) PMID:25490391
- im:7137180: (Hatching:Long-pec, RNA in situ); (Pharyngula:High-pec, RNA in situ)
- im:7141661: (Pharyngula:Prim-15, RNA in situ); (Segmentation:26+ somites, RNA in situ); 5 more
- im:7142877 (im:7142877): (Segmentation:20-25 somites, RNA in situ); (Segmentation:26+ somites, RNA in situ); 1 more
- im:7151270: (Pharyngula:High-pec, RNA in situ); (Pharyngula:Prim-25, RNA in situ); 2 more
- im:7151712: (Segmentation:26+ somites, RNA in situ); (Pharyngula:Prim-5, RNA in situ); 1 more
- im:7152348: (Pharyngula:Prim-15, RNA in situ); (Pharyngula:Prim-25, RNA in situ)
- im:7153077: (Hatching:Long-pec, RNA in situ); (Pharyngula:Prim-15, RNA in situ); 5 more
- im:7158479: (Pharyngula:Prim-5, RNA in situ); (Pharyngula:Prim-25, RNA in situ); 3 more
- im:7158978: (Pharyngula:Prim-25, RNA in situ); (Pharyngula:Prim-15, RNA in situ)
- im:7159004: (Pharyngula:Prim-25, RNA in situ); (Pharyngula:Prim-5, RNA in situ); 3 more
- im:7159607: (Pharyngula:High-pec, RNA in situ); (Hatching:Long-pec, RNA in situ)
- im:7160566: (Segmentation:26+ somites, RNA in situ); (Pharyngula:Prim-25, RNA in situ); 3 more
- insm1a: (Pharyngula:Prim-5, RNA in situ) PMID:16487754
- insm1b: (Pharyngula:Prim-5, RNA in situ) PMID:16487754
- irx1a: (Pharyngula:Prim-25, RNA in situ) PMID:17685478
- irx2a (iroquois homeobox 2a): (Segmentation:20-25 somites, RNA in situ); (Pharyngula:Prim-25, RNA in situ); 4 more
- irx3a: (Pharyngula:Prim-15, RNA in situ); (Pharyngula:Prim-25, RNA in situ)
- isl2a: (Segmentation:20-25 somites, RNA in situ); (Segmentation:26+ somites, RNA in situ); 5 more
- jag1a: (Pharyngula:High-pec, RNA in situ); (Pharyngula:Prim-15, RNA in situ); 5 more
- jag2b: (Hatching:Long-pec, RNA in situ); (Pharyngula:High-pec, RNA in situ); 5 more
- kcnip3b (potassium voltage-gated channel interacting protein 3b): (Segmentation:26+ somites, RNA in situ); (Pharyngula:Prim-15, RNA in situ); 3 more
- kcnma1b: (Hatching:Long-pec, RNA in situ) PMID:33728688; (Pharyngula:Prim-5, RNA in situ) PMID:33728688
- kcnmb2a: (Hatching:Long-pec, RNA in situ) PMID:33728688
- kcnn2: (Hatching:Long-pec, RNA in situ) PMID:33728688
- kcnt1a: (Larval:Protruding-mouth, RNA in situ) PMID:33728688
- kcnt2a (potassium sodium-activated channel subfamily T member 2a): (Pharyngula:Prim-5, RNA in situ) PMID:33728688
- kctd15a: (Larval:Protruding-mouth, RNA in situ) PMID:22348293; (Hatching:Long-pec, RNA in situ) PMID:22348293; 8 more
- kdm5bb: (Pharyngula:Prim-5, RNA in situ); (Segmentation:20-25 somites, RNA in situ); 1 more
- khdrbs1b: (Pharyngula:High-pec, RNA in situ); (Pharyngula:Prim-25, RNA in situ); 2 more
- khdrbs2: (Larval:Protruding-mouth, RNA in situ) PMID:29354154; (Hatching:Long-pec, RNA in situ) PMID:29354154
- khdrbs3: (Larval:Protruding-mouth, RNA in situ) PMID:29354154; (Hatching:Long-pec, RNA in situ) PMID:29354154
- kiaa0513: (Pharyngula:Prim-15, RNA in situ); (Pharyngula:Prim-25, RNA in situ)
- kif5aa: (Pharyngula:Prim-5, RNA in situ) PMID:23684767
- kif5ab: (Pharyngula:Prim-5, RNA in situ) PMID:23684767
- kif5c (kinesin family member 5C): (Pharyngula:Prim-5, RNA in situ) PMID:23684767
- kirrel2: (Pharyngula:Prim-5, RNA in situ); (Segmentation:26+ somites, RNA in situ); 3 more
- ldha: (Pharyngula:High-pec, RNA in situ); (Hatching:Long-pec, RNA in situ)
- lepr: (Adult, RNA in situ) PMID:19941865
- lhx1b: (Pharyngula:Prim-5, RNA in situ) PMID:9264264
- lima1a: (Pharyngula:High-pec, RNA in situ); (Pharyngula:Prim-15, RNA in situ); 2 more
- limk1a: (Hatching:Long-pec, RNA in situ) PMID:17300993
- limk2: (Hatching:Long-pec, RNA in situ) PMID:17300993
- lin28ab: (Pharyngula:Prim-15, RNA in situ); (Pharyngula:Prim-25, RNA in situ); 3 more
- lingo1a: (Pharyngula:Prim-15, RNA in situ); (Segmentation:26+ somites, RNA in situ); 3 more
- lingo1b: (Segmentation:26+ somites, RNA in situ); (Segmentation:20-25 somites, RNA in situ); 1 more
- lingo3a: (Pharyngula:Prim-25, RNA in situ); (Pharyngula:Prim-15, RNA in situ); 5 more
- lmo1: (Pharyngula:Prim-25, RNA in situ); (Segmentation:20-25 somites, RNA in situ); 3 more
- lmo3: (Pharyngula:Prim-5, RNA in situ); (Pharyngula:Prim-15, RNA in situ); 5 more
- lmo4b: (Pharyngula:Prim-15, RNA in situ); (Pharyngula:Prim-25, RNA in situ)
- lmo7a: (Hatching:Long-pec, RNA in situ) PMID:19035355
- lrfn2a (leucine rich repeat and fibronectin type III domain containing 2a): (Pharyngula:Prim-15, RNA in situ); (Pharyngula:Prim-25, RNA in situ); 3 more
- lrfn5a: (Pharyngula:Prim-15, RNA in situ); (Segmentation:26+ somites, RNA in situ); 5 more
- lrp5: (Pharyngula:Prim-5, RNA in situ) PMID:19801552; (Hatching:Long-pec, RNA in situ) PMID:19801552
- lrp8: (Hatching:Long-pec, RNA in situ) PMID:22364494; (Larval:Protruding-mouth, RNA in situ) PMID:22364494
- lrrc23: (Hatching:Long-pec, RNA in situ); (Pharyngula:Prim-15, RNA in situ); 2 more
- lrrc4.1: (Segmentation:20-25 somites, RNA in situ); (Segmentation:26+ somites, RNA in situ); 3 more
- lrrc4ba: (Pharyngula:Prim-15, RNA in situ); (Segmentation:20-25 somites, RNA in situ); 5 more
- lrrc4cb: (Pharyngula:Prim-15, RNA in situ); (Hatching:Long-pec, RNA in situ); 5 more
- lrrn1: (Pharyngula:Prim-5, RNA in situ); (Segmentation:26+ somites, RNA in situ); 1 more
- lrrtm1: (Segmentation:26+ somites, RNA in situ); (Pharyngula:Prim-15, RNA in situ); 6 more
- lrrtm2: (Segmentation:26+ somites, RNA in situ); (Pharyngula:Prim-25, RNA in situ); 3 more
- map1lc3b: (Segmentation:26+ somites, RNA in situ); (Segmentation:20-25 somites, RNA in situ); 1 more
- map3k4: (Pharyngula:Prim-15, RNA in situ); (Pharyngula:Prim-25, RNA in situ)
- map9: (Segmentation:26+ somites, RNA in situ); (Pharyngula:Prim-5, RNA in situ); 1 more
- mapk1: (Pharyngula:Prim-5, RNA in situ) PMID:16774848
- mapk12a: (Pharyngula:Prim-5, RNA in situ) PMID:16774848
- mapk14a: (Pharyngula:Prim-5, RNA in situ) PMID:16774848
- mapk15: (Pharyngula:Prim-5, RNA in situ) PMID:16774848; (Pharyngula:Prim-5, RNA in situ); 5 more
- mapk6: (Pharyngula:Prim-5, RNA in situ) PMID:16774848
- mapk7: (Pharyngula:Prim-5, RNA in situ) PMID:16774848
- marchf5: (Pharyngula:Prim-5, RNA in situ) PMID:31910335
- mars1: (Hatching:Long-pec, RNA in situ) PMID:34872004; (Larval:Day 4, RNA in situ) PMID:34872004; 2 more
- mcama: (Hatching:Long-pec, RNA in situ); (Pharyngula:High-pec, RNA in situ)
- mecom: (Larval:Protruding-mouth, RNA in situ) PMID:26436547; (Pharyngula:Prim-5, RNA in situ) PMID:18231586; 1 more
- meis2a: (Pharyngula:High-pec, RNA in situ); (Hatching:Long-pec, RNA in situ)
- meis2b (Meis homeobox 2b): (Pharyngula:Prim-15, RNA in situ); (Pharyngula:Prim-25, RNA in situ)
- mgll: (Pharyngula:High-pec, RNA in situ); (Hatching:Long-pec, RNA in situ); 2 more
- midn: (Segmentation:26+ somites, RNA in situ); (Pharyngula:Prim-15, RNA in situ); 3 more
- mkrn1: (Pharyngula:Prim-25, RNA in situ); (Pharyngula:Prim-15, RNA in situ)
- mn1b: (Pharyngula:Prim-15, RNA in situ); (Hatching:Long-pec, RNA in situ); 5 more
- mns1: (Segmentation:20-25 somites, RNA in situ); (Pharyngula:Prim-25, RNA in situ); 3 more
- mpp2b: (Segmentation:26+ somites, RNA in situ); (Pharyngula:Prim-15, RNA in situ); 3 more
- mpped2: (Pharyngula:Prim-15, RNA in situ); (Segmentation:26+ somites, RNA in situ); 5 more
- mpz: (Pharyngula:Prim-15, RNA in situ); (Pharyngula:Prim-5, RNA in situ); 4 more
- msi2a: (Pharyngula:High-pec, RNA in situ); (Pharyngula:Prim-15, RNA in situ); 2 more
- mxi1 (max interactor 1, dimerization protein): (Pharyngula:Prim-5, RNA in situ); (Segmentation:20-25 somites, RNA in situ); 1 more
- myca (MYC proto-oncogene, bHLH transcription factor a): (Pharyngula:Prim-5, RNA in situ) PMID:20553708; (Hatching:Long-pec, RNA in situ) PMID:20553708
- myo16: (Pharyngula:Prim-25, RNA in situ); (Pharyngula:Prim-15, RNA in situ)
- myt1a: (Pharyngula:Prim-25, RNA in situ) PMID:38850245
- nars1: (Larval:Day 4, RNA in situ) PMID:34872004; (Larval:Protruding-mouth, RNA in situ) PMID:34872004; 2 more
